Organism: Xenopus tropicalis
Source: Alliance of Genome Resources disease annotations
Evidence codes: IEA electronic annotation

Associated genes (3):
- ebp (EBP, cholestenol delta-isomerase): implicated via orthology, IEA based on EBP (Hsa)
- msmo1 (methylsterol monooxygenase 1): implicated via orthology, IEA based on msmo1 (Dre)
- arsh (arylsulfatase family member H): implicated via orthology, IEA based on ARSL (Hsa)

Further genes annotated to more specific terms (7):
agps far1 gnpat hdac6 LOC100494829 nsdhl pex5

Disease: chondrodysplasia punctata
A syndrome that is characterized by abnormal calcification of the epiphyses, causing stippling in radiography.
Identifier: DOID:2581
Synonyms: chondrodysplasia calcificans congenita; chondrodysplasia punctata congenita; chondrodysplasia punctata syndrome; chondrodystrophia calcificans congenita; dysplasia epiphysialis punctata; stippled epiphyses
Parent terms: is a monogenic disease; is a syndrome; is a osteochondrodysplasia
Child terms with annotated genes: X-linked chondrodysplasia punctata 1 (3); X-linked chondrodysplasia punctata 2 (2); rhizomelic chondrodysplasia punctata (5)
